Gene list: PC(18:4(6Z,9Z,12Z,15Z)/dm18:0)
Species: Homo sapiens
Database: Harmonizome dataset HMDB Metabolites of Enzymes
Link: http://www.hmdb.ca/metabolites/HMDB08259
Set type: metabolite
Association: protein-metabolite associations by manual literature curation
Measurement: association by literature curation

Genes (77):
LPCAT3, ARFGAP1, PCYT1A, PLD1, PITPNM1, PITPNM2, APOA5, CEPT1, PLD4, PLA2G3, PLA2G2C, ATP8B4, PLA2G2D, PLA2G2F, PLTP, ATP8B3, PLA2G1B, ATP8B1, PLA2G4C, PLA2G15, PLB1, PLA2G4F, ATP9A, PLSCR4, ATP8B2,
PLA2G10, PLA2G12A, PLD3, PLA2G4A, CLC, PLA2G4D, LYPLA2, ATP10B, LCAT, SCGB1A1, PEBP1, ATP11A, ABCB4, SGMS2, CHPT1, ATP10A, LRAT, ATP11B, ATP10D, LYPLA1, PLA2G6, PITPNA, PLSCR2, BDH1, PNPLA6,
ATP11C, PLSCR3, PEMT, PLA2G12B, LPCAT2, PITPNM3, CHKA, PEBP4, PTDSS1, PLA2G2A, PLA2G5, SGMS1, ATP8A2, PLA2G4E, PCYT1B, PCTP, PLSCR5, PITPNB, PLSCR1, PLA2G4B, PLD6, PLD2, PLA2G2E, PLCD3, LPCAT1,
MOGAT2, ATP8A1
